# ZNF311 (zinc finger protein 311)

Organism: Homo sapiens
Source: ChIP-Atlas target genes
Method: ChIP-seq peaks within 5 kb of the transcription start site, averaged over public experiments; at most 1,000 genes are listed

Genes ranked by mean peak score (660):
ZNF595, FRG2C, SPATA9, RHOBTB3, FZD5, OPLAH, CFLAR, ACP6, CDK19, AMD1, LOC102724652, CRYAA, MTRNR2L1, DUX4, RPEL1, COL23A1, C3orf86P, CANT1, ZNF367, UAP1L1, SAPCD2, AXDND1, GTPBP6, FRG2, TMEM164,
CALCOCO2, STAT6, NDUFAB1, ERAP1, NPAS4, PLAAT4, SEC24C, UBE2F, STRIP1, YPEL3, TBX6, NAGLU, C10orf95, TEX19, ATG9B, ABCB8, ZNF280D, MAN2B2, USP17L22, USP17L20, UBE3C, CLPX, CXCL2, CARD8, TMEM141,
INTU, NSMAF, SMCO1, CASC3, SLC12A6, CCDC200, FCMR, ATP5F1E, GMPR, PTPN1, LZTS1, CYP4F11, BLOC1S6, ZNF331, H4C9, H2BC11, H2AC11, STAP2, PLEC, MPND, ZSCAN31, GGH, PGLYRP4, OPRL1, LKAAEAR1,
FEM1A, CDON, P4HB, NPDC1, ENTPD2, PARP10, SEC14L1, MAP1LC3B2, SLC6A9, TCERG1, GALR1, FDPS, CRPPA, MTMR14, NTN5, TYW2, SLAMF1, AIG1, ADARB1, HTR5A, ARID4A, ZKSCAN3, ADK, SLC30A5, PTN,
PRKAB1, LEP, IKBKB, COL6A1, TSLIG1, RBBP4, GTF3C6, UBE2L3, LGR6, NUDT19, DHX40, CTSZ, WNT7B, UFD1, CDC45, BSPRY, IQSEC3, SPAAR, SH3BP5L, MMP20, CMTM3, WASF2, ITGA8, CCDC124, INAVA,
C3, DOLPP1, LZTR1, MARCHF2, CCDC137, TLCD5, FSCN2, SEPTIN5, NTPCR, SPSB1, PGP, BRICD5, JPH2, SLC67A1, TMEM278, NFE2, ANKRD65, NKX1-1, LINGO1, YBEY, MCM3AP, LSM10, GAGE10, CDK5RAP2, CT45A9,
CT45A8, CT45A2, CPLX2, FOXS1, SAMD9L, PHF19, LEPROTL1, ZAP70, VPS29, RAD9B, WASHC1, LRRC61, CD300A, F11R, PTPRF, AMN1, XKR7, RNF187, ADGRG1, VDAC2, OSGIN1, ARSA, PPFIA4, NKIRAS2, RSPH4A,
GTF2H4, ABT1, TBXA2R, HDGF, PRRG2, NOSIP, SLC22A7, WSB1, RIN3, RALGDS, ZFYVE1, SPRING1, RNFT2, RIPOR3, ZNF565, ZNF146, GPR137, UTP11, PPP5D1P, CALM3, IFRD2, GAGE1, UCKL1, SUMO2, GOLGA6L4,
TMED1, CCDC116, SELENOT, HM13, CIC, PROZ, TTYH1, PLEKHF2, ZNF566, CSTF3, CHMP4B, NECTIN2, BANP, SPACA6, LRRC75A, SERPINA12, PXK, FBXL19, SUMO3, PDE4A, MAPK1, IPCEF1, GP1BB, DNAJB2, ZG16,
LHB, CGB3, UNK, PLK5, ZSCAN22, PPIL2, ZFP37, NUDT4, ZNF302, UBE2QL1, RAB7B, PANK4, HES5, TNFAIP1, IFT20, TIMM50, C2CD2, USP17L21, USP17L12, USP17L11, JPH3, RAD21, RAB11B, KHSRP, ZNF471,
DRC7, CATSPERG, USP17L18, TSNAXIP1, RANBP10, CRX, GCNT2, ASGR2, CNOT3, CHRNA7, AKNA, ZNF605, CPN2, CDRT4, ASS1, FLVCR1, ELOVL2, TAS1R2, NTNG2, ZNF383, CASQ1, GAGE2C, GAGE2B, GAGE2A, SPDYE14,
SPDYE10, FXYD7, FXYD1, SAMD4A, ZNF233, LRFN1, CCDC187, HIC2, MXRA8, RTL10, GNB1L, C1QTNF8, UBE2I, NRSN2, MRS2, SLC34A1, RASD2, NUP214, DYNC2I2, GGTLC2, LOC100130520, CD300H, ZNF527, TNFSF9, WSCD1,
KRTAP21-2, CASP7, BAIAP2, MAN2A2, DLGAP3, P2RX6, ZBED1, DHRSX, CLPB, ZNF850, FZR1, CHMP3, ZNG1B, EXOC3L4, BOD1, AP3M2, LCNL1, TFPT, PRPF31, PLS1, SOX8, LMF1, RTP5, AGRN, PWWP2B,
PVALEF, H3-3B, ERRFI1, LMTK1, EPHA10, SH3BP4, YJU2, RUNX1, LIN28A, PRAME, GAGE8, GAGE2E, GAGE2D, GAGE13, BCL2L14, ZNF829, ZNF568, USP17L15, KCTD14, ZNF358, SAE1, TSHZ2, PYCR2, ASGR1, EPS8L3,
SPINK4, ARIH1, APOBEC3A_B, APOBEC3A, KISS1, C12orf43, CALCOCO1, PHF12, TRIM67, PCNT, C21orf58, MOB1B, CMBL, C1orf174, CYB5R4, CNOT1, SLC39A1, FGGY, CRTC2, ADGRE1, TRIM17, SPATC1L, HSH2D, CXXC1, AP2S1,
AMN, HIKESHI, ABCB10, CYP2R1, ZNF773, NSD3, RAB5B, NR1H3, GAGE7, GAGE6, GAGE5, GAGE4, GAGE12I, GAGE12G, GAGE12F, GAGE12E, GAGE12D, GAGE12C, GAGE12B, CEP192, ACP2, ZNF74, USP17L5, USP17L30, USP17L29,
USP17L28, USP17L27, USP17L26, USP17L25, USP17L24, TMEM114, POLM, ERMN, C1orf159, SLC22A12, MAP1LC3B, FBXO31, TMEM248, SNAP29, PRKAR1A, PI4KA, SLC7A5, RTBDN, GDF5, BCL10, SFT2D2, AHNAK2, TCEA2, PDE6A, COL6A2,
KLHL21, C1orf105, SRSF6, ZNF260, OLFM1, RORC, OCA2, MED15, C2CD4D, C1S, SLC19A1, WHR1, DXO, ARFGEF2, ZNF8, SKAP2, NPEPL1, MAPRE3, ACTRT2, PLXDC1, FBXW11, HSPA9, TIPRL, DYNLT4, RASGRF1,
BTBD19, ZBTB14, SYF2, SURF4, PRDX6, ZNF567, RIMBP3, NFIC, ECE1, DPF1, USP17L19, TTLL10, RABGAP1L, PLPPR2, IMPACT, FOXK1, CD177, LY86, FAM24A, TXLNA, TMEM98, KCNH2, CALML5, TMEM120A, SZRD1,
RNF130, PRPSAP1, NLGN3, TXN2, TFDP1, ODAD2, WDPCP, PRLH, MDH1, CENPB, CDC25B, ANO10, ABHD5, SIM2, TNFAIP8, SPRED1, BBC3, OPN4, MRPL22, GEMIN5, ZNF354B, UCP3, PRRT4, ZNF571, ZNF540,
F2RL3, CADM4, B3GNT8, TGM2, PRC1, KCNAB2, SLC26A11, SGSH, MRPL40, LRRC4B, HIRA, CA11, C6orf89, TMEM119, SQSTM1, LHX1, INSM2, DHRS13, ZNF790, COXFA4L2, BAMBI, ADGRG3, SSX4B, SSX4, SSBP4,
SERPIND1, IFNAR1, AUNIP, ZFP36, SMAP2, PLEKHG2, RIMS2, MC5R, PKM, TRNAU1AP, RBM42, C10orf120, AURKAIP1, PCSK1N, TRMO, PRR12, GRK1, CLDN14, ALOX12, ZNF71, ZNF469, TMBIM1, THAP4, PAFAH2, MMP15,
MDGA1, MACC1, AK2, ZFYVE27, SDR42E2, MTMR12, LGI4, GAGE12J, ACTN2, POLR2J3, BTN2A2, USP49, ITPKC, CSRNP2, COQ8B, CCRL2, ZCCHC7, TM9SF4, ST3GAL4, MME, TMEM74B, GOLGA6L3P, FNDC10, EZR, CCN4,
STK40, RBSN, DDAH1, CCN1, DDX17, BAX, EBI3, PLD1, KDM5B, ARID3C, SAFB2, SAFB, KCND3, USF1, PDE12, WDR74, TMCC2, C10orf71, PLD3, PEMT, MESP1, ING4, CACNA1I, C19orf47, ACTR3C,
LRRC24, GALNT15, DGCR8, C8orf82, LMTK3, SH2D6, RASGEF1C, DAZAP1, LHX3, SEMA4D, SCN1B, MPP2, HAP1, LPCAT2, ESPNL, PYDC1, PRCC, NAPEPLD, TRMT2A, RTN4, RANBP1, LCN12, TOP3B, STRBP, PTPRU,
PPCDC, FDXR, CHUK, WDR87, SIPA1L3, PIGQ, NHLRC4, POLE4, ZNF573, ZNF345, SULT2B1, PTPN22, PRR36, ZNF461, ZNF391, AGPAT1, INHBE, GLI1, C11orf24, PKNOX1, HNRNPH1, B3GAT3, SLC6A6, EBF1, TSEN54,
CASKIN2, CUL5, SCAMP5, TMED5, LYPD5, IGSF21, CCDC18, TIFAB, GJB3, ZNF165
